peroxisomal membrane transport
Homo sapiens, Harmonizome dataset GO Biological Process Annotations 2025

The directed movement of substances to, from or across the peroxisomal membrane. (Gene Ontology, GO_0015919)

Link: http://amigo.geneontology.org/amigo/term/GO:0015919
Set type: biological process
Association: gene-biological process associations from curated gene annotations
Measurement: association by literature curation

Genes (18):
ABCD1, ABCD2, ABCD3, ABCD4, PEX10, PEX12, PEX14, PEX16, PEX19, PEX2, PEX26, PEX3, PEX5, PEX6, PEX7, RAB8B, TRIM37, ZNF260
